GO term: postsynaptic intermediate filament cytoskeleton
Species: Macaca mulatta
Database: Gene Ontology annotations
Description: The intermediate filament cytoskeleton that is part of a postsynapse.
Identifier: GO:0099160
Parent terms: is a intermediate filament cytoskeleton; is a postsynaptic cytoskeleton
Aspect: cellular component
Evidence codes: IBA biological aspect of ancestor; IEA electronic annotation

Genes annotated directly (4):
- NEFH (neurofilament heavy chain): is active in, IEA
- NEFL (neurofilament light chain): is active in, IBA; IEA
- NEFM (neurofilament medium chain): is active in, IBA
- INA (internexin neuronal intermediate filament protein alpha): is active in, IBA
